Organism: Homo sapiens
Source: Alliance of Genome Resources disease annotations
Evidence codes: IAGP association of genotype and phenotype

Associated genes (1):
- TJP2 (tight junction protein 2): implicated, IAGP

Disease: familial hypercholanemia 1
A steroid inherited metabolic disorder characterized by elevated concentrations of bile acids (usually conjugated), itching, and fat malabsorption, leading to poor overall growth and deficiencies of fat-soluble vitamins that has material basis in homozygous mutation in the TJP2 gene on chromosome 9q21.
Identifier: DOID:0061181
Synonyms: FHCA1
Parent terms: is a autosomal recessive disease; is a Familial Hypercholanemia
